proximal placement of thumb
Homo sapiens, Harmonizome dataset HPO Gene-Disease Associations

Proximal mislocalization of the thumb. (Human Phenotype Ontology, HP_0009623)

Link: http://compbio.charite.de/hpoweb/showterm?id=HP:0009623
Set type: phenotype
Association: gene-phenotype associations by mapping disease genes to disease phenotypes
Measurement: association by data aggregation

Genes (22):
- ANKRD11 (ankyrin repeat domain 11)
- B3GLCT (beta 3-glucosyltransferase)
- BMP4 (bone morphogenetic protein 4)
- DHCR7 (7-dehydrocholesterol reductase)
- EFTUD2 (elongation factor Tu GTP binding domain containing 2)
- EIF4A3 (eukaryotic translation initiation factor 4A3)
- FLNA (filamin A)
- GATA4 (GATA binding protein 4)
- HDAC8 (histone deacetylase 8)
- HOXA13 (homeobox A13)
- MGAT2 (alpha-1,6-mannosyl-glycoprotein 2-beta-N-acetylglucosaminyltransferase)
- NIPBL (NIPBL cohesin loading factor)
- NOG (noggin)
- RAD21 (RAD21 cohesin complex component)
- SLC26A2 (solute carrier family 26 member 2)
- SMC1A (structural maintenance of chromosomes 1A)
- SMC3 (structural maintenance of chromosomes 3)
- TFAP2A (transcription factor AP-2 alpha)
- TP63 (tumor protein p63)
- UBA1 (ubiquitin like modifier activating enzyme 1)
- ZC4H2 (zinc finger C4H2-type containing)
- ZIC3 (Zic family zinc finger 3)
